# Neuron Projection Morphogenesis (GO:0048812)

Organism: Homo sapiens
Source: Enrichr library GO Biological Process 2026
Set type: genes annotated to a Gene Ontology biological process
Resource: http://www.geneontology.org/

Genes (166):
ABITRAM, ACTB, ACTBL2, ACTG1, ACTL8, ADGRB1, AFG3L2, ALCAM, ALS2, ANK3, ANKRD27, APBB1, APLP1, APLP2, APP, ARC, ARHGAP35, ATL1, ATP7A, ATP9A, BAIAP2, BDNF, BMP7, BRSK1, BRSK2,
BSG, BTBD3, CCK, CDC42, CDHR2, CDK5, CELSR1, CELSR2, CELSR3, CNTN4, CNTNAP1, CNTNAP2, CPNE1, CTNNA2, CTNNB1, CTNND2, CTTN, DAB2IP, DBNL, DCC, DCHS2, DICER1, DIP2A, DLG4, DNM2,
DOCK10, DOCK7, DRD2, DSCAML1, DTNBP1, DVL1, EIF2AK4, EPB41L3, EPHA4, EPHB1, EPHB2, EPHB3, FARP1, FAT4, FGFR2, FLRT1, FLRT3, GAS7, GPM6A, IMPACT, ISL1, ISL2, KIF20B, KLF7, KLK8,
LLGL1, LRP2, LRP4, LRRK2, MAP1A, MAP1B, MAP1S, MAP2, MAP4K4, MAP6, MAPK8IP2, MEF2A, MINK1, MNX1, MYO16, NBL1, NCKAP1, NCKAP1L, NEFH, NGF, NLGN1, NRCAM, NRN1, NRN1L, NRXN1,
NTF3, NTF4, NTNG1, NTNG2, NYAP1, NYAP2, PACSIN1, PAK1, PAK3, PARD3, PARD6B, PAX2, PLPPR4, PLXNA1, PLXNA3, PLXNB1, POTEE, POTEF, POTEI, POTEJ, POU4F1, PPP1R12A, PPP1R12B, PPP1R12C, PTEN,
RAB10, RAB3A, RAB8A, ROCK1, RYK, S100A6, S100B, SDC2, SGK1, SHANK1, SHANK3, SHTN1, SLC39A12, SLC9A6, SLITRK1, SLITRK2, SLITRK3, SLITRK4, SLITRK5, SLITRK6, SMN1, SNX32, SPG11, SPTBN4, SRGAP2,
SSNA1, TAOK2, TAOK3, TMEM106B, TNIK, TNN, TRIM46, TRIO, TSC22D4, TUNAR, UBB, WASL, WNT7A, ZDHHC17, ZNF335, ZNF365
